DNA ligase (ATP) activity
Aspergillus nidulans FGSC A4, Gene Ontology annotations

Catalysis of the reaction: ATP + deoxyribonucleotide(n) + deoxyribonucleotide(m) = AMP + diphosphate + deoxyribonucleotide(n+m).

Identifier: GO:0003910
Parent terms: is a DNA ligase activity
Aspect: molecular function
Evidence codes: IBA biological aspect of ancestor; IEA electronic annotation; ISS sequence or structural similarity

Genes annotated directly (4):
- ANIA_06069 (DNA ligase (ATP) CDC9): enables, IBA; IEA
- ANIA_08014 (ATP dependent DNA ligase domain protein): enables, IBA; IEA
- ANIA_04883 (putative DNA ligase I): enables, IBA; IEA
- lig4: enables, IBA; IEA; ISS
